Organism: Xenopus tropicalis
Source: Gene Ontology annotations
Aspect: biological process
Evidence codes: IBA biological aspect of ancestor

Genes annotated directly (1):
- sdccag8 (serologically defined colon cancer antigen 8): involved in, IBA

Further genes annotated to more specific terms (15):
- cdk2ap2 (cyclin-dependent kinase 2 associated protein 2)
- dvl2 (dishevelled segment polarity protein 2)
- fuz (fuzzy planar cell polarity protein)
- fzd6 (frizzled class receptor 6)
- fzd8 (frizzled class receptor 8)
- grhl2 (grainyhead like transcription factor 2)
- hey1 (hes related family bHLH transcription factor with YRPW motif 1)
- irx1 (iroquois homeobox 1)
- phactr4 (phosphatase and actin regulator 4)
- pnhd (pinhead)
- rfx2 (regulatory factor X2)
- slc39a12 (solute carrier family 39 (zinc transporter), member 12)
- sox9 (SRY-box 9)
- vangl2 (VANGL planar cell polarity protein 2)
- vasp (vasodilator stimulated phosphoprotein)

GO term: tube formation
Creation of the central hole of a tube in an anatomical structure through which gases and/or liquids flow.
Identifier: GO:0035148
Synonyms: tube lumen formation
Parent terms: is a anatomical structure formation involved in morphogenesis; part of tube morphogenesis
Child terms with annotated genes: tube closure (10); epithelial tube formation (15)
